microRNA set: mir-1296
Organism: Sus scrofa
Source: miEAA, miRBase Family precursor

microRNAs (1):
ssc-mir-1296
